Organism: Bos taurus
Source: Gene Ontology annotations
Aspect: cellular component
Evidence codes: IEA electronic annotation

Genes annotated directly (1):
- SDCBP (syndecan binding protein): part of, IEA

GO term: interleukin-5 receptor complex
A protein complex that binds interleukin-3; comprises an alpha and a beta subunit. The alpha chain is specific to the interleukin-5 receptor, whereas the beta chain is shared with the receptors for granulocyte-macrophage colony-stimulating factor and interleukin-3.
Identifier: GO:0005895
Synonyms: IL-5 receptor complex
Parent terms: is a plasma membrane signaling receptor complex
